InterPro Predicted Protein Domain Annotations
Organism: Homo sapiens
Source: Harmonizome
Protein domains predicted for gene products based on sequence similarity to known domain signatures

TMEM14A, TMEM14B, TMEM14C, TMEM14EP (Uncharacterised protein family UPF0136, Transmembrane)
ESRRA, ESRRB, ESRRG (Oestrogen-related receptor)
PRNP (Major prion protein N-terminal domain)
MEAF6 (Histone H4 acetyltransferase, NuA4 complex, Eaf6)
PRDM2 (Predicted retinoblastoma binding protein (RIZ))
STAG1, STAG2, STAG3 (Stromalin conservative domain)
DPEP1, DPEP2, DPEP3 (Renal dipeptidase family)
DCTN6 (Dynactin subunit 6)
AP2A1, AP2A2 (Clathrin adaptor, alpha-adaptin, appendage, C-terminal subdomain)
MRPL10, MRTO4, RPLP0 (Ribosomal protein L10P)
VHL, VHLL (von Hippel-Lindau disease tumour suppressor, beta domain)
TAF5, TAF5L (TFIID subunit, WD40-associated region)
BRIP1, DDX11, ERCC2, RTEL1 (DNA helicase (DNA repair), Rad3 type)
MYO18B (Unconventional myosin-XVIIIb)
DLG1, DLG2, DLG3, DLG4 (Disks large 1)
HYI (Hydroxypyruvate isomerase-like)
MT-CO1 (Cytochrome c oxidase, subunit I domain)
ABCC8 (ATP-binding cassette subfamily C member 8)
SKI, SKIL, SKOR1, SKOR2 (Transcription regulator SKI/SnoN)
NANS (N-acetylneuraminic acid synthase, N-terminal)
CAT (Catalase, mono-functional, haem-containing)
MAD1L1 (Spindle assembly checkpoint component Mad1)
PSMD4 (Proteasome subunit Rpn10)
MECOM (MDS1-EVI1 complex locus protein MDS1)
TALDO1 (Transaldolase, active site)
GTF2A1, GTF2A1L (Transcription factor IIA, alpha/beta subunit)
GLUD1, GLUD2 (Glutamate/phenylalanine/leucine/valine dehydrogenase, dimerisation domain)
RRM2, RRM2B (Ribonucleotide reductase small subunit)
DCT, TYR, TYRP1 (Uncharacterised domain, di-copper centre)
MRPL19 (Ribosomal protein L19)
